# positive regulation of cAMP-dependent protein kinase activity (GO:2000481)

Organism: Rattus norvegicus
Source: miEAA, GO Annotations indirect mature

microRNAs (9):
- rno-miR-138-5p
- rno-miR-140-5p
- rno-miR-200a-3p
- rno-miR-26b-5p
- rno-miR-290
- rno-miR-34a-5p
- rno-miR-543-5p
- rno-miR-93-5p
- rno-miR-9a-5p
